jnk1
Homo sapiens, Harmonizome dataset GeneRIF Biological Term Annotations

Set type: biological term
Association: gene-biological term associations from literature-supported statements describing functions of genes
Measurement: association by literature curation

Genes (74):
- MAPK14 (mitogen-activated protein kinase 14)
- TNF (tumor necrosis factor)
- STMN2 (stathmin 2)
- VAV1 (vav guanine nucleotide exchange factor 1)
- ELK1 (ETS transcription factor ELK1)
- JUN (Jun proto-oncogene, AP-1 transcription factor subunit)
- NFKB1 (nuclear factor kappa B subunit 1)
- APP (amyloid beta precursor protein)
- ZBTB17 (zinc finger and BTB domain containing 17)
- FOXM1 (forkhead box M1)
- CDT1 (chromatin licensing and DNA replication factor 1)
- ABCB1 (ATP binding cassette subfamily B member 1)
- CSF2 (colony stimulating factor 2)
- MAP3K1 (mitogen-activated protein kinase kinase kinase 1)
- XAF1 (XIAP associated factor 1)
- RAF1 (Raf-1 proto-oncogene, serine/threonine kinase)
- BACH2 (BACH transcriptional regulator 2)
- CEBPA (CCAAT enhancer binding protein alpha)
- IL12B (interleukin 12B)
- CASP3 (caspase 3)
- MAPK9 (mitogen-activated protein kinase 9)
- EGR1 (early growth response 1)
- SERPINB4 (serpin family B member 4)
- FLNA (filamin A)
- MAPT (microtubule associated protein tau)
- PTPN2 (protein tyrosine phosphatase non-receptor type 2)
- SIRT1 (sirtuin 1)
- PIN1 (peptidylprolyl cis/trans isomerase, NIMA-interacting 1)
- PBK (PDZ binding kinase)
- BCL2 (BCL2 apoptosis regulator)
- APBB2 (amyloid beta precursor protein binding family B member 2)
- MAPK8 (mitogen-activated protein kinase 8)
- TBP (TATA-box binding protein)
- IKBKB (inhibitor of nuclear factor kappa B kinase subunit beta)
- PRKCD (protein kinase C delta)
- RASD2 (RASD family member 2)
- MAP2K7 (mitogen-activated protein kinase kinase 7)
- PTX3 (pentraxin 3)
- YAP1 (Yes1 associated transcriptional regulator)
- GSTO1 (glutathione S-transferase omega 1)
- WWOX (WW domain containing oxidoreductase)
- APOD (apolipoprotein D)
- ITGB1 (integrin subunit beta 1)
- MAPK8IP3 (mitogen-activated protein kinase 8 interacting protein 3)
- MYC (MYC proto-oncogene, bHLH transcription factor)
- CDKN1A (cyclin dependent kinase inhibitor 1A)
- MUC1 (mucin 1, cell surface associated)
- PPP1CC (protein phosphatase 1 catalytic subunit gamma)
- ESR1 (estrogen receptor 1)
- STRADB (STE20 related adaptor beta)
- MIR214 (microRNA 214)
- TGFB1 (transforming growth factor beta 1)
- BIRC7 (baculoviral IAP repeat containing 7)
- MAP2K4 (mitogen-activated protein kinase kinase 4)
- MAPK10 (mitogen-activated protein kinase 10)
- H3C14 (H3 clustered histone 14)
- BECN1 (beclin 1)
- TP53 (tumor protein p53)
- KAT7 (lysine acetyltransferase 7)
- MPRIP (myosin phosphatase Rho interacting protein)
- XIAP (X-linked inhibitor of apoptosis)
- IRF1 (interferon regulatory factor 1)
- TNFSF10 (TNF superfamily member 10)
- AKT1 (AKT serine/threonine kinase 1)
- SP1 (Sp1 transcription factor)
- TXN2 (thioredoxin 2)
- PRKAA1 (protein kinase AMP-activated catalytic subunit alpha 1)
- ERBB2 (erb-b2 receptor tyrosine kinase 2)
- ILK (integrin linked kinase)
- CYP2E1 (cytochrome P450 family 2 subfamily E member 1)
- CDH2 (cadherin 2)
- TXN (thioredoxin)
- GADD45A (growth arrest and DNA damage inducible alpha)
- BAK1 (BCL2 antagonist/killer 1)
